phosphatidic acid biosynthetic process
Mus musculus, Gene Ontology annotations

The chemical reactions and pathways resulting in the formation of phosphatidic acid, any derivative of glycerol phosphate in which both the remaining hydroxyl groups of the glycerol moiety are esterified with fatty acids.

Identifier: GO:0006654
Synonyms: phosphatidate biosynthesis; phosphatidic acid anabolism; phosphatidic acid biosynthesis; phosphatidic acid formation; phosphatidic acid synthesis
Parent terms: is a phosphatidic acid metabolic process; is a glycerophospholipid biosynthetic process
Aspect: biological process
Evidence codes: IBA biological aspect of ancestor; IDA direct assay; IEA electronic annotation; IMP mutant phenotype; ISO sequence orthology; ISS sequence or structural similarity

Genes annotated directly (23):
- Lipi (lipase I): involved in, IEA
- Gpat2 (glycerol-3-phosphate acyltransferase 2, mitochondrial): involved in, IMP PMID:22905194
- Dgkk (diacylglycerol kinase kappa): involved in, IBA
- Dgkg (diacylglycerol kinase, gamma): involved in, IMP PMID:32033984; IBA; IEA; ISO
- Agpat1 (1-acylglycerol-3-phosphate O-acyltransferase 1): acts upstream of or within, IDA PMID:9299423 | involved in, IBA; ISO
- Dgki (diacylglycerol kinase, iota): involved in, IBA; ISO
- Dgke (diacylglycerol kinase, epsilon): involved in, IEA; ISO
- Pld1 (phospholipase D1): acts upstream of or within, ISO PMID:18519738 | involved in, IEA
- Agpat2 (1-acylglycerol-3-phosphate O-acyltransferase 2): involved in, IBA; IEA; ISO
- Pnpla3 (patatin-like phospholipase domain containing 3): involved in, IDA (has input lysophosphatidic acid; occurs in lipid droplet; occurs in liver; part of response to dietary excess) PMID:22560221; IBA; IEA; ISO
- Abhd5 (abhydrolase domain containing 5): involved in, ISS; IBA; IEA; ISO
- Pld2 (phospholipase D2): involved in, IEA
- Gpam (glycerol-3-phosphate acyltransferase, mitochondrial): involved in, ISS; ISO
- Dgkb (diacylglycerol kinase, beta): involved in, ISS; IBA; ISO
- Dgkq (diacylglycerol kinase, theta): involved in, ISS; IEA; ISO
- Sh3glb1 (SH3-domain GRB2-like B1 (endophilin)): acts upstream of or within, IDA PMID:12456676
- Dgkz (diacylglycerol kinase zeta): involved in, IMP PMID:12883552; IMP PMID:27739494; IBA; ISO
- Abhd8 (abhydrolase domain containing 8): involved in, IBA
- Liph (lipase H): involved in, IEA
- Abhd4 (abhydrolase domain containing 4): involved in, IBA
- Dgkh (diacylglycerol kinase, eta): involved in, IDA PMID:27643686; IBA
- Dgkd (diacylglycerol kinase, delta): involved in, ISS; IBA; IEA; ISO
- Dgka (diacylglycerol kinase, alpha): involved in, ISS; IBA; IEA; ISO
